Set: polarity specification of anterior/posterior axis (GO:0009949)
Species: Caenorhabditis elegans
Database: WormEnrichr library GO Biological Process 2018
Set type: genes annotated to a Gene Ontology biological process

Genes (16):
pod-2, nmy-2, emb-30, mat-1, mat-3, par-3, emb-27, sep-1, ubq-2, par-6, par-1, par-5, lin-17, apc-1, fzy-1, lin-18
